# membrane repolarization during cardiac muscle cell action potential (GO:0086013)

Organism: Mus musculus
Source: miEAA, GO Annotations indirect mature

microRNAs (13):
mmu-miR-124-3p, mmu-miR-15a-5p, mmu-miR-1954, mmu-miR-24-3p, mmu-miR-26a-5p, mmu-miR-323-3p, mmu-miR-33-5p, mmu-miR-340-5p, mmu-miR-365-3p, mmu-miR-488-3p, mmu-miR-669b-5p, mmu-miR-669g, mmu-miR-741-3p
